GO term: coenzyme A biosynthetic process
Species: Candidozyma auris
Database: Gene Ontology annotations
Description: The chemical reactions and pathways resulting in the formation of coenzyme A, 3'-phosphoadenosine-(5')diphospho(4')pantatheine, an acyl carrier in many acylation and acyl-transfer reactions in which the intermediate is a thiol ester.
Identifier: GO:0015937
Synonyms: CoA biosynthesis; coenzyme A anabolism; coenzyme A biosynthesis; coenzyme A formation; coenzyme A synthesis
Parent terms: is a coenzyme A metabolic process; is a sulfur compound biosynthetic process; is a purine-containing compound biosynthetic process; is a nucleoside phosphate biosynthetic process
Aspect: biological process
Evidence codes: IEA electronic annotation

Genes annotated directly (2):
- CJI97_004586: acts upstream of or within, IEA
- CJI97_003836: acts upstream of or within, IEA
